# Cardiogenic Shock

Organism: Homo sapiens
Source: Rat Genome Database disease ontology annotations
Evidence codes: EXP inferred from experiment; IAGP association of genotype and phenotype

Shock resulting from diminution of cardiac output in heart disease.

Genes annotated directly (8):
- ACTB (actin beta): IAGP from ClinVar PMID:25741868
- AHCY (adenosylhomocysteinase): IAGP from ClinVar PMID:19177456
- CRELD1 (CRELD disulfide isomerase 1): IAGP from ClinVar PMID:25741868
- EPO (erythropoietin): EXP from CTD PMID:19337937
- GATA6 (GATA binding protein 6): IAGP from ClinVar PMID:25741868
- PLAT (plasminogen activator, tissue type): EXP from CTD PMID:1430592
- SDHA (succinate dehydrogenase complex flavoprotein subunit A): IAGP from ClinVar PMID:10976639
- SOD2 (superoxide dismutase 2): EXP from CTD PMID:21062213

Identifier: DOID:9006924
Parent terms: is a myocardial infarction; is a Shock
